Organism: Homo sapiens
Source: Harmonizome dataset COSMIC Cell Line Gene CNV Profiles
Set type: cell line
Association: gene-cell line associations by copy number variation of gene across cell lines
Measurement: copy number variation by microarray

High copy number (20):
- MIR3125 (microRNA 3125)
- APOH (apolipoprotein H)
- GREB1 (growth regulating estrogen receptor binding 1)
- LPIN1 (lipin 1)
- MIR4262 (microRNA 4262)
- KIF2B (kinesin family member 2B)
- TRIB2 (tribbles pseudokinase 2)
- NTSR2 (neurotensin receptor 2)
- KCNJ2 (potassium inwardly rectifying channel subfamily J member 2)
- LINC02089 (long independently transcribed non-coding RNA 2089)
- CEP112 (centrosomal protein 112)
- TBX4 (T-box transcription factor 4)
- NACA2 (nascent polypeptide associated complex subunit alpha 2)
- TBX2 (T-box transcription factor 2)
- LINC02875 (long independently transcribed non-coding RNA 2875)
- BRIP1 (BRCA1 interacting DNA helicase 1)
- BCAS3 (BCAS3 microtubule associated cell migration factor)
- DDX1 (DEAD-box helicase 1)
- MYCNOS (MYCN opposite strand)
- MYCN (MYCN proto-oncogene, bHLH transcription factor)

Low copy number (2):
AMY2A, AMY1A

Set: CHP-212
